Organism: Mus musculus
Source: CellMarker 2.0
Tissue: Spleen
Condition: normal

Marker genes (3):
- Maf (MAF bZIP transcription factor): experiment (PMID 33408345)
- Nrp1 (neuropilin 1): experiment (PMID 33408345)
- Icos (inducible T cell co-stimulator): experiment (PMID 33408345)

Cell type: Activated regulatory T cell, Spleen
Papers: Efficient IL-2R signaling differentially affects the stability, function, and composition of the regulatory T-cell pool. Cellular & molecular immunology 2021 (PMID 33408345)
